Kinase: NEK1 (NIMA related kinase 1)
Species: Homo sapiens
Database: KEA3, HIPPIE library
Content: binding partners from HIPPIE

Interacting proteins (38):
PPP2R5D, VTN, CTDSP2, PPP2R5A, EXOSC4, KIF3A, TSC2, XPO1, PKM, CTNNAL1, MFHAS1, CEP104, YWHAH, FEZ1, CEP290, FEZ2, CAMK2D, SKAP1, CPNE2, WDR83, NEK5, VPS26B, MAP1LC3A, ALS2, RPGRIP1L,
KIF2B, LRRK1, MRE11, YBX1, LRRK2, TEKT4, PTPRD, CSN2, ATRX, TP53BP1, ODAD4, NEK1, ZNF350
